Compound: PD085913
Species: Homo sapiens
Database: Probes & Drugs

Targets (92):
- AKT1 (AKT serine/threonine kinase 1): biochemical pActivity 8.23
- AKT2 (AKT serine/threonine kinase 2): biochemical pActivity 8.0
- AKT3 (AKT serine/threonine kinase 3): biochemical pActivity 8.3
- AURKA (aurora kinase A): biochemical pActivity 6.2
- AURKB (aurora kinase B): biochemical pActivity 6.7
- AXL (AXL receptor tyrosine kinase): biochemical pActivity 6.8
- BRSK1 (BR serine/threonine kinase 1): biochemical pActivity 5.8
- CAMK1 (calcium/calmodulin dependent protein kinase I): biochemical pActivity 7.0
- CAMK2B (calcium/calmodulin dependent protein kinase II beta): biochemical pActivity 7.0
- CAMK2G (calcium/calmodulin dependent protein kinase II gamma): biochemical pActivity 8.4
- CDC42BPA (CDC42 binding protein kinase alpha): biochemical pActivity 8.1
- CDC7 (cell division cycle 7): biochemical pActivity 9.1
- CDK1 (cyclin dependent kinase 1): biochemical pActivity 7.4
- CDK2 (cyclin dependent kinase 2): biochemical pActivity 7.6
- CDK5 (cyclin dependent kinase 5): biochemical pActivity 7.9
- CDK7 (cyclin dependent kinase 7): biochemical pActivity 7.7
- CDK8 (cyclin dependent kinase 8): biochemical pActivity 8.8
- CDK9 (cyclin dependent kinase 9): biochemical pActivity 7.2
- CHEK1 (checkpoint kinase 1): biochemical pActivity 5.2
- CHEK2 (checkpoint kinase 2): biochemical pActivity 6.2
- CSNK1A1 (casein kinase 1 alpha 1): biochemical pActivity 6.9
- CSNK1D (casein kinase 1 delta): biochemical pActivity 7.5
- CSNK1G1 (casein kinase 1 gamma 1): biochemical pActivity 7.1
- CSNK1G2 (casein kinase 1 gamma 2): biochemical pActivity 7.1
- CSNK1G3 (casein kinase 1 gamma 3): biochemical pActivity 6.6
- CSNK2A1 (casein kinase 2 alpha 1): biochemical pActivity 5.4
- DAPK3 (death associated protein kinase 3): biochemical pActivity 7.1
- DCLK1 (doublecortin like kinase 1): biochemical pActivity 5.5
- DYRK3 (dual specificity tyrosine phosphorylation regulated kinase 3): biochemical pActivity 8.3
- DYRK4 (dual specificity tyrosine phosphorylation regulated kinase 4): biochemical pActivity 6.5
- FES (FES proto-oncogene, tyrosine kinase): biochemical pActivity 5.8
- FGFR1 (fibroblast growth factor receptor 1): biochemical pActivity 5.3
- FLT3 (fms related receptor tyrosine kinase 3): biochemical pActivity 6.8
- FLT4 (fms related receptor tyrosine kinase 4): biochemical pActivity 5.6
- GSK3A (glycogen synthase kinase 3 alpha): biochemical pActivity 7.3
- GSK3B (glycogen synthase kinase 3 beta): biochemical pActivity 7.8
- HIPK2 (homeodomain interacting protein kinase 2): biochemical pActivity 7.1
- HIPK4 (homeodomain interacting protein kinase 4): biochemical pActivity 5.8
- INSR (insulin receptor): biochemical pActivity 5.5
- IRAK1 (interleukin 1 receptor associated kinase 1): biochemical pActivity 5.9
- IRAK4 (interleukin 1 receptor associated kinase 4): biochemical pActivity 6.8
- JAK2 (Janus kinase 2): biochemical pActivity 5.9
- JAK3 (Janus kinase 3): biochemical pActivity 6.1
- KDR (kinase insert domain receptor): biochemical pActivity 5.4
- MAP3K20 (mitogen-activated protein kinase kinase kinase 20): biochemical pActivity 5.1
- MAP4K2 (mitogen-activated protein kinase kinase kinase kinase 2): biochemical pActivity 7.2
- MAP4K5 (mitogen-activated protein kinase kinase kinase kinase 5): biochemical pActivity 6.6
- MAPK1 (mitogen-activated protein kinase 1): biochemical pActivity 7.1
- MAPK12 (mitogen-activated protein kinase 12): biochemical pActivity 6.4
- MAPK13 (mitogen-activated protein kinase 13): biochemical pActivity 6.2
- MAPK8 (mitogen-activated protein kinase 8): biochemical pActivity 5.6
- MAPK9 (mitogen-activated protein kinase 9): biochemical pActivity 5.4
- MAPKAPK2 (MAPK activated protein kinase 2): biochemical pActivity 6.2
- MARK2 (microtubule affinity regulating kinase 2): biochemical pActivity 6.6
- MARK3 (microtubule affinity regulating kinase 3): biochemical pActivity 6.6
- MELK (maternal embryonic leucine zipper kinase): biochemical pActivity 7.1
- MINK1 (misshapen like kinase 1): biochemical pActivity 7.6
- MKNK2 (MAPK interacting serine/threonine kinase 2): biochemical pActivity 6.5
- NEK4 (NIMA related kinase 4): biochemical pActivity 6.6
- NTRK3 (neurotrophic receptor tyrosine kinase 3): biochemical pActivity 6.0
- PAK1 (p21 (RAC1) activated kinase 1): biochemical pActivity 6.2
- PAK4 (p21 (RAC1) activated kinase 4): biochemical pActivity 7.5
- PBK (PDZ binding kinase): biochemical pActivity 5.6
- PDPK1 (3-phosphoinositide dependent protein kinase 1): biochemical pActivity 5.7
- PHKG2 (phosphorylase kinase catalytic subunit gamma 2): biochemical pActivity 6.1
- PIM1 (Pim-1 proto-oncogene, serine/threonine kinase): biochemical pActivity 8.3
- PIM2 (Pim-2 proto-oncogene, serine/threonine kinase): biochemical pActivity 8.0
- PIM3 (Pim-3 proto-oncogene, serine/threonine kinase): biochemical pActivity 8.0
- PKN2 (protein kinase N2): biochemical pActivity 7.8
- PLK4 (polo like kinase 4): biochemical pActivity 5.9
- PRKAA1 (protein kinase AMP-activated catalytic subunit alpha 1): biochemical pActivity 8.0
- PRKCG (protein kinase C gamma): biochemical pActivity 8.2
- PRKCI (protein kinase C iota): biochemical pActivity 6.0
- PRKCZ (protein kinase C zeta): biochemical pActivity 6.2
- PRKD2 (protein kinase D2): biochemical pActivity 7.4
- PRKD3 (protein kinase D3): biochemical pActivity 8.4
- PRKG1 (protein kinase cGMP-dependent 1): biochemical pActivity 8.0
- PRKG2 (protein kinase cGMP-dependent 2): biochemical pActivity 7.9
- PRKX (protein kinase cAMP-dependent X-linked catalytic subunit): biochemical pActivity 9.0
- PTK2B (protein tyrosine kinase 2 beta): biochemical pActivity 6.3
- RET (ret proto-oncogene): biochemical pActivity 6.0
- ROS1 (ROS proto-oncogene 1, receptor tyrosine kinase): biochemical pActivity 6.2
- RPS6KA3 (ribosomal protein S6 kinase A3): biochemical pActivity 7.8
- RPS6KA5 (ribosomal protein S6 kinase A5): biochemical pActivity 8.3
- RPS6KB1 (ribosomal protein S6 kinase B1): biochemical pActivity 7.1
- SGK2 (serum/glucocorticoid regulated kinase 2): biochemical pActivity 6.8
- SLK (STE20 like kinase): biochemical pActivity 6.0
- STK17A (serine/threonine kinase 17a): biochemical pActivity 6.3
- STK3 (serine/threonine kinase 3): biochemical pActivity 7.2
- TAOK1 (TAO kinase 1): biochemical pActivity 6.5
- TSSK1B (testis specific serine kinase 1B): biochemical pActivity 7.0
- TSSK2 (testis specific serine kinase 2): biochemical pActivity 5.8
